hypertrophic cardiomyopathy 17
Danio rerio, Alliance of Genome Resources disease annotations

A familial hypertrophic cardiomyopathy that has material basis in heterozygous mutation in the junctophilin gene (JPH2) on chromosome 20q12.

Identifier: DOID:0110323
Synonyms: cardiomyopathy familial hypertrophic 17; CMH17
Parent terms: is a familial hypertrophic cardiomyopathy
Evidence codes: IEA electronic annotation

Associated genes (1):
- jph2 (junctophilin 2): implicated via orthology, IEA based on JPH2 (Hsa)
